Gene list: Nail Diseases
Species: Homo sapiens
Database: Enrichr library DisGeNET
Set type: genes associated with a disease
Resource: https://www.disgenet.org

Genes (41):
CARD9, DSP, FZD6, DIP, KRT83, ABCA12, FLT4, NIPAL4, PDE4D, LMNA, KRT81, LAMA3, DSG1, PRKAR1A, KRT86, CYP4F22, DSG4, SOX18, NSDHL, CDH3, TGM1, ALOXE3, ACAN, HLA-B, UBR1,
HGD, PNPLA1, RECQL4, KRT5, SLC25A24, TINF2, LIPN, PORCN, ALOX12B, HLA-C, KRT14, KRT1, IRF6, PKP1, CERS3, SULT2B1
